Phenotype: filamentous growth: abnormal (hydroxyurea)
Species: Saccharomyces cerevisiae S288C
Database: Saccharomyces Genome Database phenotype annotations
Parent terms: is a filamentous growth: abnormal

Genes whose perturbation gives this phenotype (6):
- EDE1 (Ede1p): null, homozygous diploid, HU-induced filamentous growth PMID:16240455
- RVS161 (amphiphysin-like protein RVS161): null, homozygous diploid, HU-induced filamentous growth PMID:16240455
- SHE4 (She4p): null, homozygous diploid, HU-induced filamentous growth PMID:16240455
- SLA1 (cytoskeletal protein-binding protein SLA1): null, homozygous diploid, HU-induced filamentous growth PMID:16240455
- SRV2 (adenylate cyclase-binding protein): null, homozygous diploid, HU-induced filamentous growth PMID:16240455
- VRP1 (Vrp1p): null, homozygous diploid, HU-induced filamentous growth PMID:16240455
